Organism: Homo sapiens
Source: miEAA, miRWalk Diseases mature

microRNAs (1):
hsa-miR-140-5p

microRNA set: Dwarfism
